Nakataea oryzae: curated Gene Ontology annotations
Source: UniProt-GOA
Evidence codes: EXP inferred from experiment; IC inferred by curator; IDA direct assay

extracellular region (cellular component, GO:0005576)
- P0CT92 (Manganese lipoxygenase): located in, EXP PMID:23233731

linoleic acid metabolic process (biological process, GO:0043651)
- P0CT92: involved in, IC PMID:23233731

linoleate 11-lipoxygenase activity (molecular function, GO:0050584)
- P0CT92: enables, IDA PMID:23233731

linoleate 9S-lipoxygenase activity (molecular function, GO:1990136)
- P0CT92: enables, IDA PMID:23233731
